GO term: 11-beta-hydroxysteroid dehydrogenase (NADP+) activity
Species: Xenopus laevis
Database: Gene Ontology annotations
Description: Catalysis of the reaction: an 11-beta-hydroxysteroid + NADP+ = an 11-oxosteroid + NADPH + H+.
Identifier: GO:0070524
Parent terms: is a steroid dehydrogenase activity, acting on the CH-OH group of donors, NAD or NADP as acceptor
Child terms with annotated genes: cortisol dehydrogenase (NADP+) activity (2)
Aspect: molecular function
Evidence codes: IEA electronic annotation

Genes annotated directly (2):
- hsd11b1.L (hydroxysteroid (11-beta) dehydrogenase 1 L homeolog): enables, IEA
- hsd11b1.S (hydroxysteroid (11-beta) dehydrogenase 1 S homeolog): enables, IEA

Further genes annotated to more specific terms (2):
- hsd11b1l.2.L (hydroxysteroid (11-beta) dehydrogenase 1-like, gene 2 L homeolog)
- hsd11b1l.2.S (hydroxysteroid (11-beta) dehydrogenase 1-like, gene 2 S homeolog # L to S move genepage)
